Pathway: Glycosphingolipid transport
Species: Rattus norvegicus
Database: Reactome, Enrichment Map gene sets
Identifier: 10186387
Note: members projected from human orthologs

Genes (8):
- Esyt1 (extended synaptotagmin 1)
- Arf1 (ARF GTPase 1)
- Esyt3 (extended synaptotagmin 3)
- Esyt2 (extended synaptotagmin 2)
- Plekha8 (pleckstrin homology domain containing A8)
- Cln3 (CLN3 lysosomal/endosomal transmembrane protein, battenin)
- Gltp (glycolipid transfer protein)
- Cptp (ceramide-1-phosphate transfer protein)
